Set: Carcinoid, Goblet Cell
Species: Homo sapiens
Database: Enrichr library DisGeNET
Set type: genes associated with a disease
Resource: https://www.disgenet.org

Genes (25):
ATOH1, MIR10A, MIR127, MIR136, MIR146A, MIR154, MIR155, MIR193A, MIR222, MIR224, MIR302D, MIR30A, MIR34B, MIR34C, MIR369, MIR370, MIR409, MIR410, MIR432, MIR487B, MIR494, MIR511, MIR938, SMAD4, TP53
